# malonyl-CoA synthetase activity

Organism: Homo sapiens
Source: Gene Ontology annotations
Aspect: molecular function
Evidence codes: IDA direct assay; IEA electronic annotation

Catalysis of the reaction: malonate + ATP + coenzyme A = malonyl-CoA + AMP + diphosphate.

Genes annotated directly (1):
- ACSF3 (acyl-CoA synthetase family member 3): enables, IDA PMID:21642549; IDA (has input methylmalonate(2-); has input malonate(2-)) PMID:21846720; IEA

Identifier: GO:0090409
Parent terms: is a CoA-ligase activity
